Organism: Rattus norvegicus
Source: Alliance of Genome Resources disease annotations
Evidence codes: IEA electronic annotation

Associated genes (23):
- Top1mt (DNA topoisomerase I mitochondrial): implicated via orthology, IEA based on TOP1MT (Hsa)
- Ppp2r2b (protein phosphatase 2, regulatory subunit B, beta): implicated via orthology, IEA based on PPP2R2B (Hsa), tws (Dme)
- Atxn1l (ataxin 1 like): implicated via orthology, IEA based on Atx-1 (Dme)
- Atxn7 (ataxin 7): implicated via orthology, IEA based on ATXN7 (Hsa)
- Ppp2r2c (protein phosphatase 2, regulatory subunit B, gamma): implicated via orthology, IEA based on tws (Dme)
- Atxn3 (ataxin 3): implicated via orthology, IEA based on ATXN3 (Hsa)
- Samd9l2 (sterile alpha motif domain containing 9 like 2): implicated via orthology, IEA based on SAMD9L (Hsa)
- Cacna1g (calcium voltage-gated channel subunit alpha1 G): implicated via orthology, IEA based on CACNA1G (Hsa)
- Itpr2 (inositol 1,4,5-trisphosphate receptor, type 2): implicated via orthology, IEA based on Itpr (Dme)
- Tbp (TATA box binding protein): implicated via orthology, IEA based on TBP (Hsa)
- mt-Atp6 (ATP synthase 6, mitochondrial): implicated via orthology, IEA based on ATP6 (Sce)
- Atxn2l (ataxin 2-like): implicated via orthology, IEA based on atx-2 (Cel)
- Nptx1 (neuronal pentraxin 1): implicated via orthology, IEA based on NPTX1 (Hsa)
- Rab3a (RAB3A, member RAS oncogene family): implicated via orthology, IEA based on RAB3A (Hsa)
- Atxn1 (ataxin 1): implicated via orthology, IEA based on ATXN1 (Hsa), Atx-1 (Dme)
- Ppp2r2d (protein phosphatase 2, regulatory subunit B, delta): implicated via orthology, IEA based on tws (Dme)
- Itpr3 (inositol 1,4,5-trisphosphate receptor, type 3): implicated via orthology, IEA based on Itpr (Dme)
- Ppp2r2a (protein phosphatase 2, regulatory subunit B, alpha): implicated via orthology, IEA based on tws (Dme)
- Samd9l (sterile alpha motif domain containing 9 like): implicated via orthology, IEA based on SAMD9L (Hsa)
- Kcnc3 (potassium voltage-gated channel subfamily C member 3): implicated via orthology, IEA based on KCNC3 (Hsa)
- Atxn2 (ataxin 2): implicated via orthology, IEA based on atx-2 (Cel)
- Thap11 (THAP domain containing 11): implicated via orthology, IEA based on THAP11 (Hsa)
- Itpr1 (inositol 1,4,5-trisphosphate receptor, type 1): implicated via orthology, IEA based on Itpr (Dme)

Further genes annotated to more specific terms (50):
- Zfhx4 (zinc finger homeobox 4)
- Kars1 (lysyl-tRNA synthetase 1)
- Tardbp (TAR DNA binding protein)
- Eef2 (eukaryotic translation elongation factor 2)
- Gfpt1 (glutamine fructose-6-phosphate transaminase 1)
- Atxn7l2 (ataxin 7-like 2)
- Fat2 (FAT atypical cadherin 2)
- Grm1 (glutamate metabotropic receptor 1)
- Ccdc88c (coiled-coil and HOOK domain protein 88C)
- Gfpt2 (glutamine-fructose-6-phosphate transaminase 2)
- Afg3l2 (AFG3 like matrix AAA peptidase subunit 2)
- Afg3l1 (AFG3 (ATPase family gene 3)-like 1)
- Mme (membrane metallo-endopeptidase)
- Nop56 (NOP56 ribonucleoprotein)
- Th (tyrosine hydroxylase)
- Pld3 (phospholipase D family, member 3)
- Prkcg (protein kinase C, gamma)
- Cacna1a (calcium voltage-gated channel subunit alpha1 A)
- Pdyn (prodynorphin)
- Zfhx3 (zinc finger homeobox 3)
- Sptbn1 (spectrin, beta, non-erythrocytic 1)
- Elovl4 (ELOVL fatty acid elongase 4)
- Tbpl1 (TATA-box binding protein like 1)
- Vps11 (VPS11 core subunit of CORVET and HOPS complexes)
- Kcnd3 (potassium voltage-gated channel subfamily D member 3)
- Elovl5 (ELOVL fatty acid elongase 5)
- Rere (arginine-glutamic acid dipeptide repeats)
- Dab1 (DAB adaptor protein 1)
- Tmem240 (transmembrane protein 240)
- Atxn7l1 (ataxin 7-like 1)
- Sptb (spectrin, beta, erythrocytic)
- Atn1 (atrophin 1)
- Sptbn2 (spectrin, beta, non-erythrocytic 2)
- Slc18a2 (solute carrier family 18 member A2)
- Dnmt1 (DNA methyltransferase 1)
- Bean1 (brain expressed, associated with NEDD4, 1)
- Ttbk2 (tau tubulin kinase 2)
- Becn1 (beclin 1)
- Pum1 (pumilio RNA-binding family member 1)
- Camta1 (calmodulin binding transcription activator 1)
- Atxn10 (ataxin 10)
- Zfhx2 (zinc finger homeobox 2)
- Tgm6 (transglutaminase 6)
- Trpc3 (transient receptor potential cation channel, subfamily C, member 3)
- Tbpl2 (TATA box binding protein-like 2)
- S100b (S100 calcium binding protein B)
- Fgf14 (fibroblast growth factor 14)
- Stub1 (STIP1 homology and U-box containing protein 1)
- Pnpt1 (polyribonucleotide nucleotidyltransferase 1)
- Sptbn4 (spectrin, beta, non-erythrocytic 4)

Disease: autosomal dominant cerebellar ataxia
A cerebellar ataxia that has material basis in autosomal dominant inheritance.
Identifier: DOID:1441
Parent terms: is a autosomal dominant disease; is a cerebellar ataxia
Child terms with annotated genes: spinocerebellar ataxia 5 (4); spinocerebellar ataxia 1 (1); spinocerebellar ataxia 2 (2); spinocerebellar ataxia 6 (1); spinocerebellar ataxia 4 (3); spinocerebellar ataxia 7 (3); spinocerebellar ataxia 10 (1); spinocerebellar ataxia 11 (1); spinocerebellar ataxia 12 (1); spinocerebellar ataxia 13 (1); spinocerebellar ataxia 14 (1); spinocerebellar ataxia 15 (1); spinocerebellar ataxia 17 (3); autosomal dominant cerebellar ataxia, deafness and narcolepsy (1); spinocerebellar ataxia 19/22 (1); spinocerebellar ataxia 21 (1); spinocerebellar ataxia 23 (1); spinocerebellar ataxia 25 (1); spinocerebellar ataxia 26 (1); spinocerebellar ataxia 27A (1); spinocerebellar ataxia 28 (2); spinocerebellar ataxia 29 (1); spinocerebellar ataxia 31 (2); spinocerebellar ataxia 34 (1); spinocerebellar ataxia 35 (1); spinocerebellar ataxia 36 (1); spinocerebellar ataxia 37 (1); spinocerebellar ataxia 38 (1); spinocerebellar ataxia 40 (1); hypomyelinating leukoencephalopathy (2); nonprogressive cerebellar ataxia with mental retardation (1); dentatorubral-pallidoluysian atrophy (2); spinocerebellar ataxia 27B (1); spinocerebellar ataxia 44 (1); spinocerebellar ataxia 45 (1); spinocerebellar ataxia 46 (1); cerebellar ataxia type 42 (1); cerebellar ataxia type 47 (1); cerebellar ataxia type 41 (1); cerebellar ataxia type 43 (1); cerebellar ataxia type 48 (1); Machado-Joseph disease (7)
